GO0008022 protein c terminus binding
Rattus norvegicus, miEAA, miRWalk GO mature

microRNAs (23):
- rno-let-7i
- rno-miR-92a-3p
- rno-miR-338-3p
- rno-miR-30e-5p
- rno-miR-185-5p
- rno-let-7b-5p
- rno-miR-320-3p
- rno-miR-199a-5p
- rno-let-7b
- rno-let-7i-5p
- rno-miR-24-3p
- rno-miR-30b-5p
- rno-miR-30c-5p
- rno-miR-223-3p
- rno-miR-129-5p
- rno-miR-30a-5p
- rno-miR-30d-5p
- rno-let-7c-5p
- rno-let-7d-3p
- rno-miR-140-3p
- rno-let-7a-5p
- rno-miR-138-5p
- rno-miR-382-5p
